Organism: Saccharomyces cerevisiae S288C
Source: Gene Ontology annotations
Aspect: biological process
Evidence codes: IEA electronic annotation; IGI genetic interaction; IMP mutant phenotype; NAS non-traceable author statement

Genes annotated directly (7):
- ALY1 (Aly1p): involved in, IGI with ALY2 (has input DIP5) PMID:20956561
- ALY2 (Aly2p): involved in, IMP (has input DIP5) PMID:20956561
- BUL1 (ubiquitin-ubiquitin ligase BUL1): involved in, NAS PMID:8668140
- BUL2 (ubiquitin-ubiquitin ligase BUL2): involved in, NAS PMID:8668140
- RSP5 (NEDD4 family E3 ubiquitin-protein ligase): involved in, NAS PMID:8668140
- YCK1 (serine/threonine protein kinase YCK1): involved in, IGI with YCK2 PMID:9548714; IEA
- YCK2 (serine/threonine protein kinase YCK2): involved in, IGI with YCK1 PMID:9548714; IEA

Complexes and other annotated entities (2):
- RSP5-BUL1 ubiquitin ligase complex: involved in, NAS PMID:8668140
- RSP5-BUL2 ubiquitin ligase complex: involved in, NAS PMID:8668140

GO term: positive regulation of ubiquitin-dependent endocytosis
Any process that activates or increases the frequency, rate or extent of ubiquitin-dependent endocytosis.
Identifier: GO:2000397
Synonyms: positive regulation of ubiquitin-mediated endocytosis
Parent terms: is a positive regulation of endocytosis; is a positive regulation of protein transport; is a regulation of ubiquitin-dependent endocytosis
Regulates: positively regulates ubiquitin-dependent endocytosis
